SENSORY NEURON
Homo sapiens, Enrichr library ARCHS4 Tissues

Set type: genes most highly and specifically expressed in a cell line or tissue across uniformly processed public RNA-seq samples
Resource: http://amp.pharm.mssm.edu/archs4

Genes (2316):
KLF7, MUC16, SSX13P, CCDC140, CICP6, FNDC4, NTM, KYNUP1, KRT18P26, VN1R83P, HIVEP3, GPR27, OR52H2P, CLCN5, COX7A2P1, FBXL7, RTL1, PPFIA2, PCDHA6, KCNRG, PRDM4, PCDHA13, MAP6, ZNF280C, TET1,
PTPRD, ARHGAP39, MARK1, SUSD2, OR6L2P, NME5, CFAP184, TACR3, GPR26, MTCO2P17, BRINP1, NARS1P2, SLC5A7, CHRNB2, ZFP69B, COX5BP2, LRP1B, OLFM2, GPRASP3, ZSCAN9, AMER1, DUSP8, TXNRD3, GAS2L3, KBTBD11,
ALOX15P2, OR52B6, DCAF12L2, OR2X1P, CADM2, SCAMP5, ALG1L9P, RAB3A, LRRC37A17P, PCDH7, PCDHGA4, LRRTM2, CAPN5, OVCH2, SEBOX, ZNF35, OR2T33, PHB1P13, PNPLA3, JPH4, DNM1P32, TRH, SV2A, MOB3B, TCP11L1,
NOS1AP, CCDC74B, TUBA4B, SEZ6L, OLA1P1, MDGA2, MAGEL2, CHRFAM7A, FBXL13, H2AC14, TMEM151B, EIF4BP4, POU4F3, DOC2B, HNRNPDP1, PPM1E, CRB2, TMEM121B, MDGA1, RASD2, NXPE2, ANK2, MKX, LMTK3, CD177,
FJX1, MCF2, RASGRF2, FSD1, MTCO1P2, PCDH18, EEF1E1-BLOC1S5, STK32A, MSANTD3-TMEFF1, MAP7, LRRC66, CES1P2, MLLT11, PPP4R4, SV2B, RPL23AP97, ATP2B2, ABCA3, NPM1P5, AQP11, KCNIP4, DKK1, ADD2, PPP1R1C, NUS1P2,
CACYBPP1, AFAP1L2, SRPK2P1, FMN2, CCDC6, YWHAQP7, ZNF460, F2RL2, PLEKHM3, KLHL2P1, PLEKHD1, GSK3B, GAPDHP69, SLC25A4, GRIK4, ZSCAN12P1, SGIP1, COCH, BCL9, KIF5A, FSCN2, PCDHA11, RARB, SRGAP3, ZNF738,
SYT11, FLRT3, FAM162B, FAT3, FXYD6, PDE3A, GRK1, KIF3A, PFN1P1, TSPAN18, LRRC55, CCNI, OR1F1, ZBTB39, GFRA2, HEPHL1, TTC9, TMEM132E, GAP43, POU6F2, KRT222, MAP3K9, DCHS2, PARM1, ETV2,
NCR3LG1, NCS1, SCG2, SNX18P4, DRD2, BTBD8, TNFRSF21, CCSER2, MTND2P23, SERPINH1P1, PBX3, ENTR1P2, CRHR1, SHC4, DDX11L8, RPL18AP7, SST, TET3, CEND1, NPY2R, COX7BP1, C2CD4A, ST6GALNAC3, ANK1, OLFM3,
LRRC75B, AKAP12, MTCL3, GOLGA6L3P, SEPTIN3, ARMCX2, GPR32, ELOCP31, DNM1P51, DCHS1, POMK, NUS1P1, NOP56P2, USP17L6P, MICU3, HOXB5, CNTN3, GRIN2D, GALNT18, OAZ3, PCDHB12, BEND6, PANX1, TRIM32, SOBP,
PRR36, TNR, PGAM1P10, LANCL2, IQSEC3P1, TAGLN3, RIMKLA, FAM91A3P, NRXN1, MTND1P36, EIF3KP1, KIAA1549L, FAM86C1P, RPL21P110, SPDYE8, CAMTA1, RIMS4, TUBB4AP1, BBS9, TPTE2P1, CALY, EFL1P1, ZNF618, HOXB8, NNAT,
CLASP1, KLHL42, RAP1BP1, ZNF582, GPR21, GABRA2, MTRNR2L6, IGSF22, KHDRBS2, GPR61, LRRC17, TRBV29OR9-2, SOX10, THSD7B, FBXL2, GDF9, SIX1, PRKAR1AP1, LRRN1, RPS27P25, ZNF287, MTATP6P24, ATL1, USH2A, GPRIN1,
PLXNA4, GPR19, IGKV3D-7, GALNT13, MAB21L2, SAMD14, DQX1, KIAA0408, LGI4, GRIK5, FAM220A, SYT14P1, PTPN5, KCNH8, PLD5, CELSR3, VSTM2A, TRIM36, URGCP-MRPS24, GRIA2, MCRIP2P1, CYGB, SALL1, UHRF2P1, PAK5,
OR7E46P, RIIAD1, IGF2, LZTS1, PCDHA12, RBFOX2, H2BC7, PPDPF, RPL37P1, RSPO2, HNRNPA1P45, TRAPPC13P1, CTNND2, MUC3A, H2AC13, MEIS3, ABCB1, RAI14, CPXM1, IKZF4, KRT8P5, SPOCK2, GFY, PHB1P4, RPL23AP7,
GAL3ST3, GAPDHP46, SULF1, ANO5, GAREM1, BIN2P2, VN1R82P, KLKB1, CDK2AP2P1, UBE2Q2P6, SESTD1, OTUB2, SLC22A12, DIP2C, CNKSR2, PCDHA3, NOC2LP1, RBFOX1, TPM3P8, RTN2, UPK1A, CYCS, SELENOV, HCN1, SGCD,
BMS1P12, MTCO1P14, TDRP, EEF1DP3, RPS3AP43, DDX55P1, CNRIP1, LRRC37A13P, ADAMTSL1, XKR4, IGSF9B, GLIS3, PRH2, NRCAM, CDHR2, GAPDHP47, FAM184A, STH, PAX3, PAPPA, PLPPR5, BRSK2, MEIS3P2, CYP1A1, SCDP1,
AHSG, DNER, LINC00266-2P, TMEM130, WDCP, CUX2, CCT5P2, RPL39P5, OSBPL9P4, DYRK3, PCDHA2, NSG2, AMIGO1, OR2D3, MGAT5, SNAI2, SUPT4H1P1, NLGN4Y, BRAFP1, RNF138P1, PGAM1P3, HRH3, ARHGEF9, CCL2, KIAA1549,
RGMB, CCSER1, SLC8A3, TLX2, PKIA, CHRNA3, GPR3, GLI3, CACHD1, BASP1, FCF1P1, COL25A1, IGLON5, FMN1, RAC1P5, SEMA4G, GPRASP2, HSF2BP, AMER3, TTLL7, CCDC184, PRTFDC1, HOXC5, KCNT1, TMEM179,
ACTL6B, MATCAP2, GTF2IP14, SLC6A17, ANKRD13B, FCF1P3, PPP1R17, PYGO1, NALF2, FGF13, CNR1, NUDT10, POLR3B, YWHAEP5, SYNDIG1, FBN2, HSFX2, ITIH6, LTV1P1, ATP2B3, PCDHGB6, FBLL1, MTCYBP18, TMEM151A, IGLVIVOR22-2,
HEY1, CLVS2, HCRTR1, NACC2, CARMIL3, CSNK1A1P1, RPL10AP5, CHRNB4, MUCL3, TUBBP9, CALB2, SYCP2L, NDST4, RFX6, DCAF13P2, CKMT1A, DCT, DNAJA1P5, SLC6A11, LIX1, SLC16A14, PRSS44P, CNTFR, GNAO1, SEMA6D,
ELFN2, CBARP, ST13P20, H2AC16, DISP2, PNMA8A, GPC5, RNF212, KCNS2, BICD1, KATNAL1, NUFIP1P1, EI24P2, TTLL11, REEP1, SHROOM2, CHRM4, EPX, HCN3, ULBP1, YBX1P4, MAPRE3, FBXO16, SEPTIN5, BMPR2,
OR7E7P, ARL6, HECW1, TRBV26OR9-2, HMGB3P10, ADGRB3, PTPRN, IQSEC3, RPL31P35, SLITRK1, NDUFB4P2, ACTG1P12, PAFAH1B3, PPIAP10, ZDHHC22, FMO7P, DACH2, ASIC1, DCLK2, CLSTN3, RGS7, MUC17, PCDHB16, HSPA12A, NAV2,
RNF32, SMAD9, PLXNA2, TMEM88, FAM131C, PHOX2B, ZNF41, MYL6P4, CPEB2, PPM1AP1, CACNA1C, ENOX1, AK4P4, FGL1, OR7E55P, LYNX1, MPPED2, CTNNA2, PNCK, DGKK, ZNF319, MUC22, PPIAP14, CLCN4, SLC17A8,
NLGN2, TGIF2P1, RUNDC3B, MATCAP1, PAICSP1, IMPA1P1, DLX2, ANKRD18B, CHRNA7, TRIL, BCL2, P2RY1, SLC10A5, PAK3, FAM133A, LHX4, GABRA3, ELFN1, CAVIN3, TM7SF2, CATSPERQ, CNTN5, MTRNR2L13, UBE2MP1, CLK3P2,
DAGLA, SNX32, BMPER, SLC22A24, TCEAL2, NGB, GREB1L, FRMPD4, CAMSAP2, CDKN2B, PCDHGA2, ADAM1A, RNF152, PEDS1-UBE2V1, SCAND3, ETV4, CDK5R2, THUMPD3P1, MAML2, CACNA1E, KCNA4, DOCK3, CERS1, KRT77, NPPB,
CALCA, CSMD2, NCAN, BIK, SCN10A, TTC9B, MTND1P22, CCDC181, GABBR1, LY6H, TMEM169, OLFM1, RALGAPA1P1, FKBP4P1, DACT1, TAFA5, CNTNAP4, GAPDHP67, CD164L2, SLITRK3, SCN2B, CAMKV, SARM1, WNT7B, NREP,
GABRQ, PIK3R3, SPOCK1, CLASP2, ZNF704, NMNAT2, LARGE1, SNAP25, RAB23, MTCO1P46, TBX2, PCDHGB7, GABRP, TRO, PCDHA7, FGF11, KCTD9P5, NPB, CIB2, YWHAG, KCNK10, RBBP4P3, BMS1P9, B4GALT5, KLHDC8A,
NRSN2, NAT16, FRMD5, ABCG4, CHRNA4, CSRNP2, KCNH2, RPSAP41, RTN3P1, PCDHB18P, LRFN5, CRTAC1, NEPNP, KLF3P1, ENO4, MTND5P8, CDC42P6, NALCN, GLRB, EBF3, ERC2, KCNK4, ASXL3, SHD, BNIP3P40,
VSTM2B, RUNDC3A, CDR1, MOXD1, SLC6A15, FAM163A, ACVR2A, RSPH4A, HS3ST5, MMP2, PTGFR, PRELID3BP6, FAM24B, ZFYVE9, NKAIN2, B3GAT1, OR10A4, DSCAML1, FAM222A, FAM135B, MEX3A, VCAN, ANKRD18A, KCNH4, CEP170P1,
GALNTL6, CCDC3, SLC66A1LP, TMEM200A, ADCY5, HOMER1, PCDH10, HIGD2B, TPBGL, TPM3P1, RAPH1, ADAM21P1, NYAP2, SPRY4, AVIL, IL1A, CSRNP3, SAMM50P1, RFPL3, POSTN, DBIL5P, ARFGEF3, SNX18P3, SNX7, SRSF9P1,
PCDHB14, DOK5, PRKG1, ARHGAP35, CAND2, ALK, C1orf216, MTCO1P24, RBMS3, NCKAP5, KALRN, RPL21P54, SNX25, MTRNR2L10, BTBD18, CHD5, BEND4, SPACA4, LIPJ, DPY19L2P4, ZNRF2P2, LANCL3, NDUFS5P1, EIF5AP3, TUBB2A,
HTATSF1P2, LINC00598, PTPRS, MTCO1P11, TFDP3, DIRAS1, SULT4A1, MEIS2, ALPK2, HS3ST2, PCDH1, SH3GL2, H1-4, SHANK1, LINGO1, RPSAP44, CACNG5, ADAMTS3, MEGF11, UNC5D, PDXP, LRRN4, PCDH19, SCG3, SCRT1,
CSNK2A3, MVB12B, NPBWR1, BACH2, SLC30A10, ZBTB34, OGFOD1P1, FGF12, WNK2, GABRB2, RPL23AP45, LHFPL1, HMX2, STS, KCNH5, GRIK3, DOK6, MAGI3, PDC, AADACL4, CASKIN1, SPTBN4, ARHGEF17, PDE10A, H3C12,
FGF14, MEDAG, TAS2R1, ISLR2, GML, SPAG17, KIF26A, OR2L13, KCNIP1, CD24, DIXDC1, UNC13A, IGFBPL1, POU4F1, PEX5L, NAPB, AKT3, DKK3, SPSB4, ADGRL3, ERC1, GYG2, PPIAP22, CARD18, IGF2BP1,
PPEF1, AWAT2, PTPRR, SCN3A, OLA1, FAM47E-STBD1, CHODL, LGI3, H1-1, CHRNA6, TMEM97, PCDHGC4, ADGRL1, NEFH, FAT2, TLN2, BEX5, SCN9A, EPDR1, AKAIN1, CHRNA5, PCBP3, ONECUT1, FABP6, TMEM14A,
OR2L2, GRIN2B, TMEM117, GJB7, PRUNE1P1, SHANK2, MID2, TMEM255A, PIP4P2, ZNF30, RCOR2, MTND4P9, RAB6C, ANXA2P1, AMACR, USP17L2, COL2A1, SYT4, ZPR1P1, CNTN4, SFR1P1, ZNF641, POTEJ, ANO4, PRKCE,
MAML3, HHAT, GABRA5, MAP1B, EPHA3, TMEM200C, DHFRP1, ZSWIM6, DAB1, MTHFD1P1, OR8S1, GABRB1, HOXA5, PRSS42P, NIPA1, PDE1C, PCSK2, GABRG2, DLL3, EFNB3, CASK, MTATP6P19, ZNF730, CDYL2, MTCL1,
LRRC9, INMT-MINDY4, OR2L6P, B4GALNT1, PALM2AKAP2, TVP23A, DRP2, MTND5P19, SRCIN1, MSX2, CPNE9, ATP6V1G2-DDX39B, RTL4, PLK2, SFRP1, PCDHGA3, GRIK1, VANGL2, EPB41L1, PLCXD2, POU4F2, TMOD1, ADCY1, MTNR1A, MTND4P32,
MMP15, SSXP10, FAR2, ATCAY, FNDC5, GRAMD1B, INSM1, INAFM1, BANF2, TP53INP2, UBASH3B, GARNL3, MANEAL, GUCA1A, ABLIM2, GALP, MTND4P16, FAM197Y7, CYCSP11, TP53TG3, DCAKD, KNDC1, TRIM71, TRPC3, KIF1A,
KIR3DP1, H2BC14, GRM1, TMOD2, PAICSP4, BTRC, GALNT17, DLGAP3, HOXB9, RAD23BP1, MPV17L2, MAPK6P4, GLT1D1, NAP1L5, LRRC4C, CACNG4, TUBB4A, ETNK2, LUZP2, ACTBP7, MTUS2, RAB3C, CHRM3, GOLGA2P3Y, CPEB3,
DNAH10OS, MMD, SPMAP2L, CDK5R1, MTND6P9, PHOX2A, CUBNP3, ADORA1, MARCHF11, INPP5F, ANKRD24, CYP4X1, TXNDC8, SORCS3, ST8SIA3, GLUD2, PCDHB15, DLGAP2, CELF5, DACT2, WT1, MARK3P1, TTC3P1, PHYHIPL, FAM169A,
EEF1GP1, EBF4, KLF2P4, HAPLN1, GPC3, SYT6, TARDBPP1, LYPD1, ANKRD20A18P, RNF150, MYO5A, EHD3, SCN4B, RGS7BP, F8A1, IGDCC4, GYPB, TTC39A, ALMS1, MFRP, SNX18P8, SPATA31D3, OTUD7A, STXBP5L, NAALAD2,
CELSR2, ENC1, MPP3, SLC25A3P1, TMEM132B, ZIC1, NTRK2, FOXN3P1, NPR2, CSDC2, MAP10, SLC17A7, DCLK1, PHB1P15, LIN28B, BDNF, MMP24, KLHL14, AGAP13P, SBK1, JAKMIP1, SUMO2P1, LRRC3, MOAP1, ZBBX,
MAP2, SPIN3, SYT7, SNX18P23, ACER2, CYP2C8, FAIM2, NXPH1, RGS11, SIAH3, CGREF1, ST6GALNAC4P1, TMPRSS11A, LHX2, GAREM2, DDX3P1, TUBAP2, P2RX3, ANKRD20A10P, NRP1, INA, SORBS1, KCNMB2, SEC61A2, ST6GALNAC5,
VN1R46P, PRTG, ROPN1B, CRYBB3, ANKRD30BP3, CATSPER3, HOXC4, ENTREP2, SYT16, ZPLD1, PAPPA2, ASIC3, HEYL, MAB21L1, SLC25A14, FNDC10, GYPA, SPATA31C2, ETV5, SCN11A, UNC79, MTCO2P12, TTC23L, FNDC9, ANKRD6,
TUBB2B, GDAP1, OR3D1P, NECTIN1, ASIC2, EPB41L3, TNFRSF13C, CDH19, TBC1D30, BRD7P4, RAP1GAP, ZXDA, NALF1, DLX3, PLPPR1, ABLIM3, KLHL1, CDH2, RSU1P3, FOXG1, LINGO2, ANAPC1P1, PRB4, SMTNL1, AUTS2,
NOL4L, HOXA4, TENM4, MTATP6P17, GALNT14, FBXO10, ASS1P12, TNIK, HMGB4, MTCO3P40, CNTNAP1, DND1, KRT17P3, PTPRO, PRDX2P1, VN1R48P, GAPDHP38, KCNT2, AURKAP1, KASH5, TMEM72, LDOC1, PRPH, NRG3, INTS4P2,
ANAPC10P1, MPP2, SYT2, BEND5, PCSK1N, LIFR, PRKAA2, EPHA7, MTRNR2L7, SLC17A6, ESRRG, STXBP1, NPTX2, TMEM178B, ZNF805, SEMG2, RAB9B, RPL7P14, IQCJ, TRL-AAG2-3, SAMD12, MEIS3P1, HID1, FABP3, ATP1A3,
RAB36, CACNA2D1, LORICRIN, SYN2, CYP4A11, VAX1, MSANTD2, B3GALT2, TSPAN12, SPP1, PLPP4, DUSP26, CHST8, FXYD7, ARHGAP32, MSTN, DNM1P34, CALM2P4, QRSL1P1, SAMD15, HTR5A, L1CAM, PCP4, H3C2, SLC35F3,
PLEKHA8, CADM3, POM121L14P, PLPPR4, SYT9, SUSD4, GALR3, STAC, TLL1, TENM2, SLC36A1, CYP26B1, CHRNA1, ANOS1, SRRM3, ERVV-1, PCDHGB9P, ADCYAP1R1, HOXB4, HAND2, FSD1L, FAM78B, LGMNP1, MAP7D2, VSIG10L,
ST8SIA1, XKR6, GABBR2, TRIM46, ZNF229, SUMO1P3, PPARGC1A, RFPL1, ZNF177, TIMCCP1, ARL9, PCDHGC5, XKR7, TULP4, PGM2L1, UNC5A, FAM197Y9, TUBB3, ZNF142, RTL9, ISCA2P1, TMX2-CTNND1, HCN4, ZNF300, NANOGP8,
SOSTDC1, KCNQ5, PABPC5, SLITRK6, MTND5P6, HRK, TMPPE, TANC2, KIAA1328, CDK15, NSG1, SRRM4, NAP1L2, ANO3, FKBP1B, TXNP6, CES5AP1, IRS4, RPS3P2, ABCC11, CRISPLD1, GPR83, ASF1A, SCRN1, ACVR1B,
PIGCP1, NEO1, SPRED1, CBFB, NRK, DOK4, UCHL1, KLHL13, CFI, WNT9A, TBX3, MTND5P26, FRY, SHISA6, SLC9B2, HOXA2, HS3ST4, HS6ST2, TMEM176A, PCDHB17P, IL17D, FHOD3, TH, FBXL16, PURG,
TAFA1, RPL7P22, PIEZO2, SLIT2, NELL2, ANO2, FAM13C, RHOU, NANOGP2, ARHGAP44, RAMP2, MAGEC2, RALGPS1, TMEM132D, SLC16A9, RAB39B, NPIPB6, RARRES2P11, SELENOI, FGF18, NDUFA5P2, HOXB3, NLRP3P1, GREB1, HCN2,
ARHGAP19-SLIT1, NLK, ZNF132, HSPA8P7, HEPH, KRT8P13, ARC, CA10, LSM12P1, KRT18P52, ROBO1, CACNB1, BRINP2, ZKSCAN2, ZNF81, PDZRN4, MTCYBP7, IGSF3, NOVA2, LRGUK, AMER2, WASF1, RPE65, ZNF671, MARS2,
CCDC85A, MAP1A, OR5AK4P, WDFY3, MTND5P1, RTN4RL2, HSFY3P, DST, BMS1P8, PPP2R2B, NANOGNBP2, SLC18A3, PRIMA1, NPTX1, PLET1, TTC36, CELF3, MINAR1, MDH1B, ANKRD50, LIN7A, BNIP3P27, NAP1L3, CYCSP51, PLCL1,
ADCYAP1, ANP32CP, LDLRAD4, ELAVL4, RAB3B, PABPC1L2A, CRACD, PSD2, PTCHD1, PCSK1, CYP2A6, ODAM, H3C7, GPR153, B3GAT2, HNRNPA3P13, HMX1, KCNQ2, SLC10A4, FREM3, TMTC2, HSD3BP3, CLGN, TMEM229A, HTR1B,
MTND5P35, OR51B4, ENPP7P12, TMEM196, RASGEF1C, TMC3, RASAL2, POLR2MP1, CCNJL, FAR2P2, TUB, FRAS1, ZFP1, HSFY2, ZDHHC23, IPO8P1, PIP4K2B, ZNF462, JUP, TMEFF2, GAS2, SPATA2P1, GCNT1P1, GLRA2, RXRG,
PLPPR3, PTHLH, FRMD3, GPC2, HDAC1P2, ACTG2, MUPP, RUNX1T1, RFPL2, KCNA1, CHL1, KCNB2, TRIM67, PTPRQ, GALNT8, MMP11, CHST11, HSPA8P5, KLRG1, SETP12, TCEA1P3, ZNF134, PRUNE2, MMP16, TLCD3B,
CDC42P1, TLX1, FAM181B, UBE2V2P4, ATAT1, PCDHA8, GARIN6, ADGRB1, ZDHHC8BP, NCDN, CUBNP2, MED28P8, ZFP28, SV2C, MTCYBP22, TECRP2, PARD3, CHN2, MEPE, APBA1, KLHL41, ZCCHC12, KCNC1, FBXL21P, NDRG4,
AGAP1, DPYSL4, CBLN1, SLC4A10, NCAM2, TANC1, RGS8, RAB6A, NKAIN1, SPRN, SORCS2, CDHR1, MTND2P2, STMN2, CAMK2N2, DNAJC6, CCNJ, NLGN3, FGF1, VIM2P, LRCH2, ACOT1, CLIP3, PLCB4, PSMD10P1,
ZFHX3, SRSF12, FER1L6, MTRNR2L1, BSN, PITPNC1, NR2E1, TOP3BP1, LONRF2, TRIM58, FBXO41, PCDHB4, CLVS1, DBNDD1, ENTPD3, H3C11, TMEM108, ABLIM1, ATP6V1E2, TRPA1, ATP8A2, LCA5, NGFR, RBM11, CNTNAP3P1,
SPIN4, POGLUT2P1, ZNF792, PHC1P1, SLC35F1, HSPD1P8, CDC25A, MTCYBP19, DHRS2, BLOC1S5-TXNDC5, SDAD1P2, NEFHP1, ECEL1, USP35, MYT1L, NUTF2P2, NXF2B, KCTD16, FAM163B, ZFHX4, PRICKLE1, TAFA2, PCDHA1, AFF2, ADGRL2,
OR6A2, STMN4, RPL23AP32, LTK, DNAJB5, RPL23AP24, PTPRN2, MUC12, THSD7A, SPRED2, CLDN6, GAPDHP21, ANOS2P, RPS2P35, AKAP6, MTND1P9, KRT18P22, FRG1KP, GRB14, TMEM114, CXCL10, ENPP7P6, HTR2A, ZNF711, TAC1,
DLX1, THAP12P7, CNTNAP2, COL17A1, CALN1, RTN1, FGF9, MTMR7, ELAVL2, SMAD1, AADAT, ETV1, RIMS1, MGAT5B, CXXC4, NCAPD2P1, NTNG1, SETBP1, NUP93, COL4A6, IFNA5, UBE2QL1, STK39, HPCAL4, OCRL,
KCNK9, HOXB7, PCDHAC1, CACNA1H, CRIPTOP7, DKK2, HSP90AA6P, HMX3, WIZP1, CNTN6, CACNA2D2, ACOT7, RPRM, KIF26B, SLC7A3, GRID2, GPR135, PPP1R1A, GPRIN2, HS6ST3, TMEM191A, PGAP4, LRP8, NRXN2, TCERG1L,
LAMA1, OPCML, ADAMTS7, TDRKH, DLK1, FRZB, GXYLT1P4, ISL1, ZXDB, MFAP3L, LINC01347, KIF5C, VDAC1P4, FAM27D1, ADRA2C, SNCA, PCYT1B, KCNH7, NCAM1, LANCL1, TLE1P1, SLC9A6, COPS8P2, ACKR1, ANKS1A,
FAM171A1, PHF24, CSMD1, BTG4, TMEM59L, SLC26A10P, OR13C5, SCEL, STRCP1, RIMBP2, NEB, CMTM1, SHC3, PCDH17, SLC25A39P1, XPO6P1, DRC2, GPR22, RGPD1, FAM220CP, UBE2Q2P16, INSYN2A, SERINC2, MYLK2, PLAAT1,
GJA1P1, KIF21B, SCAND3P1, LGI2, ZNF860, NLGN4X, SNX18P12, RAB4B-EGLN2, PMFBP1, GUCY1A2, LHFPL3, DMTN, CSPG5, RHOXF1, TPPP, PCDHAC2, SNX12, ULBP2, ADAMTS18, RPS6KA2, KLHDC9, NYAP1, FGF10, RSPO4, NEFM,
ACTR3BP4, BEND3P3, FOXD4, PCDHB9, CPSF1P1, KIR3DL3, BTF3P12, DLX5, SDK1, MXRA5, MTMR2, SUSD5, PCDH15, ASTN1, KCNA2, ARPP21, GABRE, PLEKHA6, KRT8P30, PPM1H, IKZF2, GTF2IP12, LYPD3, RPS3AP53, NOL4,
CDC27P2, HOXB6, ZSWIM5P2, TAF9BP2, FBN3, ANKRD34A, SERTM1, DNAJC19P9, TSPEAR, MTND4P13, TBC1D19, RPL35AP26, OR10A3, SULT1E1, ZNF607, SEPTIN10P1, JAKMIP2, CDO1, PKNOX2, ISL2, TSPAN11, KHDRBS3, ESRRB, DLG4, ATRNL1,
EPS8L1, GFRA1, SCGN, MTUS1, FAM167A, NWD2, SYNJ1, RASL11B, TSPYL4, NELL1, PSMC1P12, CBL, GDF1, FBP2, SCN3B, ADAM12, SHC2, LRRC4B, ICE2P1, TMEM198, STOX2, CASZ1, ATP6V1G1P6, SEMA3A, THAP10,
SH3BGRL2, GAPDHP16, CCDC178, CREB5, EBF1, RPL23AP88, C8orf34, JAKMIP3, SYF2P2, WNK3, TP53TG3C, DUX4L37, TENM1, PROS1, EPHA6, DIP2C-AS1, EHBP1, SEMA6C, ST8SIA2, DNM3, TRAM1L1, TMPRSS15, MAPK4, APC, DUX4,
UST, ATP6V1G2, OR2D2, CAMK1G, CTTNBP2, SYT3, AMPH, PCDHB10, PIANP, ZC4H2, OLIG3, FAM43B, PGBD1, DNAJB7, CNTN2, COL22A1, TMCC1, CLEC18B, CLPB, RAB6C-AS1, CHRM2, FRMD7, HNRNPA1P71, TMEM97P1, SPOCK3,
RASL10B, GRIP1, ANTXR1, CDKL2, SNX19P2, PPIAP32, ZSWIM5, KCNMA1, TENM3, WFIKKN2, DIRAS2, NAV1, NF1P9, CRACR2B, NENFP2, MASP2, CCKBR, MAPT, LAYN, ITGA9, PPP2R2C, TBC1D3H, GNAL, BRINP3, LRRTM1,
PLA2G3, AFF3, CNTNAP5, TUBB4BP2, KCNQ3, MEGF10, CPLX1, MRPS36P4, SMIM10L2A, KCNIP2, DTNA, DUSP9, ZNF521, PCDHB3, GBX2, YBX1P6, CECR2, RAB33A, SMIM10L2B, DYNC1I1, ZDHHC9, WNT10B, RAB11FIP1P1, ZNF423, RAB15,
SUCLA2P1, PTPRU, SMIM18, DBX2, CLDN22, SACS, PLEKHG1, MTND5P16, PBX1, PWWP3B, INSYN2B, DUX4L27, EIF2S2P4, PPP1R16B, ADAMTS9, KIF21A, IFNK, TEX2, IL1RAPL2, PCDHGB1, JPH3, AGPAT4, CACNG2, COL11A1, RPL5P11,
RPS20P31, GOLT1A, FAXC, TMEM86A, DSCAM, KIF3C, CBX5, RNF180, IGFBP5, CUBN, CDH4, SLC7A1, CNN2P3, SERTAD4BP, NRN1, FAM131B, LRRC37A16P, EEF1A2, BMP3, NPY6RP, STK32B, TRIM2, AKIRIN1P2, FRMPD1, SNAP91,
NPAS1, GPR173, PTPN21, IL17RB, GPR156, EDNRA, DUX4L51, ANK3, ZNF322P1, MAPK8IP2, H4C5, PPP1R3D, ASPNAT, PDE2A, SPDYE7P, PDE6D, STX1B, ARMC10P1, KLHL11, PSMC1P2, PPP1R1AP1, GLP1R, GNG3, KRT18P59, ATP9A,
FRMD4A, SORCS1, ZC2HC1A, THY1, ACADL, FAR2P3, PCDHB2, SALL3, ABCC8, NPIPA8, LRRTM3, PSD3, SCN8A, SOX5, SLC24A5, LRRC37A15P, RPL7P39, PRELID1P3, TLX3, GAB2, SAMD11, KCNQ4, GABRB3, CRIPTOP5, NEFL,
TRPC5, ZNF519P3, PDE4DIPP1, RPL22P18, EML5, RCC2P7, RCAN2, CACNG7, LEMD1, RTL8B, RAB40A, VN1R108P, GPX3, ZNF597, DGKI, RPL7P11, NRBP2, SLC41A2, VGF, HMGB3P7, DRC3, LDLRAD3, OR2L3, RNF208, FLRT1,
CCDC92, TRPC7, VIP, ZNF804A, FAM110B, PPP1R14C, F7, MTRNR2L8, ADAM23, SDK2, PCDHB13, CACNA2D3, CNIH2, ACHE, NFASC, EPHA5, GTF2IRD1P1, FOXO3B, SETP10, XPR1, ADAP2, CDKN2D, NEXMIF, KCNH1, OTOS,
ACSM4, HSPB8, DLG2, FAM219A, SNPH, BUD13P1, GAL3ST4, ONECUT2, HMGCLL1, UTS2, CDCA4P1, ULBP3, COL12A1, TGFB2, CKMT1B, AKR1C2, NF1, BMS1P13, NIP7P2, PIGZ, RAPGEF4, INPP5J, ATG9B, PCDHGA7, CAP2,
GDAP1L1, PRPS1P2, CYP2U1, ANKRD18CP, DRGX, KLHL29, LRFN2, MTND2P38, ALG1L11P, LIN7B, ARMC8P1, HYAL3, RELN, WDR86, SNCG, LRRTM4, SENP3-EIF4A1, NACAD, PCDHB7, HOXB2, MMEL1, SYT13, SLC45A1, ME1, IL17RD,
LHFPL6, TMEFF1, MAP2K4, MAPK6P3, SHISA7, ZSCAN23, ZSWIM2, ELOVL4, PCDHA10, C1QL4, GHSR, PCDHGA1, GPC6, PHB1P7, DPYSL3, RIMS3, LRRC7, PCDHGB4, BAIAP2L1, PDPK2P, ADH5P3, SLC2A3P1, OR1J4, APLP1, TMEM233,
PANX3, GOLGA8M, IL9RP4, CYP51A1P1, SYBU, NHS, PRKAR2B, GLI2, KCND2, RIMKLBP1, TMEM35A, SYTL5, USP51, SOCS5P2, RPS15P9, BMS1P7, LRIG3, RRAGA, MANSC4, KSR2, SCRT2, TRIM62, LPA, GLRA3, WDR47,
MYT1, SALL2, PHACTR2P1, SLC8A2, KLK13, RNGTTP1, LIPF, SPRED3, STX1A, PRICKLE2, VAT1L, PIRT, ELAPOR2, MTAPP1, TCEAL7, USP17L11, CPNE7, PPP1R9A, CAMSAP3, RTN4RL1, FUCA1P1, DUSP15, DDTP1, MARCHF4, FNBP1L,
FCF1P2, RSPH14, SYN1, PGAM1P11, ARHGEF28, RPH3A, SNX18P5, SLC44A5, TECTA, BEND3P1, CRMP1, ODF4, OLFM5P, SKOR2, NRG1, RPL36AP15, TTBK1, WASF3, CHORDC2P, DUSP5P1, CYCSP23, MAPK8IP1, LRRC37A6P, PID1, PEG10,
INSM2, KCTD7, SLCO5A1, CPNE4, TRPC5OS, ADAM22, SYNGR3, DNAH10, SMPD3, FGFBP3, CBLN2, SIX4, TCP11, PDK3, PCLO, LEF1, RALYL, CFAP47, AHNAK2, FAT4, HSPA1L, ADGRF3, ADAM11, PKMP3, OR2K2,
ASB15, RFX7, DNALI1, DPYSL5, DCX, KRT18P6, USB1, RESP18, TXNDC16, UNC5C, KRTAP5-5, MMP10, CPLX2, VN1R1, SYT1, RYR2, GNAZ, TDH, DAB2IP, GAPDHP19, PARP4P2, SPIN2B, TMEM81, NPM2, RGS6,
SERP2, MAPK10, ATP6V1G3, MT3, SLC16A2, SSTR1, ASCL1, CCNA1, PCYOX1L, ERICH5, FYTTD1P1, BCHE, MCHR1, RPL6P30, COLGALT2, THSD1, SDHCP4, AHCYL2, CORO2B, RAB6B, MTRNR2L11, C1QTNF3-AMACR, ADAM7, ELAVL3, TMEM74,
TRIB2, EDA2R, KLF7P1, SPCS2P1, GAL, ARHGEF12, CHAT, PCDHA14, MYO9A, KIF1B, DSPP, UTS2B, OR2L1P, SHOX2, PSMD7P1, ME2P1, ALDH1L2, SCN5A, RPL26P9, TRIM64, TMEM63C, TCAF1P1, EFNB2, HSPD1P10, ROBO2,
ELOVL2, MTND6P19, CACNA1B, RUSC2, GPR37, RET, NAV3, ZNF823, KCNC3, SH3PXD2B, UNC5B, CHGA, SPRY3, DBH, MDFI, GABRR1, NUTM2G, SRRM1P3, ARMCX7P, SLC22A23, UBE2FP3, ZSWIM5P1, MYO5B, CLSTN2, ZNF697,
CTXN1, PCDHGB3, ITGB1P1, VANGL1, PHKA1, TUBB8P7, DPP10, KCND1, XK, SLC25A44, RPS24P7, GNAQP1, OR6V1, TBCAP2, PTN, SCN2A
